# dopamine biosynthetic process from tyrosine (GO:0006585)

Organism: Rattus norvegicus
Source: miEAA, GO Annotations indirect mature

microRNAs (1):
- rno-let-7d-5p
